# PMC7531330-Table 3.xlsx-Up-Supplementary Table S3 Up-regulated Genes In RNA-seq Data From HTC116 P53 Transfected Cell Line

Organism: Homo sapiens
Source: Enrichr library Rummagene signatures
Set type: gene sets mined from supplementary tables of open-access papers
Resource: https://rummagene.com/

Labelled up (164):
ABCF2, ABCF2-H2BK1, ABHD14B, ADCK5, ANKHD1, ANKHD1-EIF4EBP3, ANKLE1, ANKRD39, ANTKMT, ARHGEF39, ATF5, ATP1A3, ATRIP, ATXN7L2, AZIN2, B9D1, BIK, BIRC3, BOLA1, BORCS6, CA12, CCDC124, CCDC28A, CDKN1A, CDPF1,
CEP43, CFD, CKLF, CLK4, CNTNAP3, CNTNAP3B, CNTNAP3C, COG8, COX14, CPA4, CST6, CTU1, DDT, DDTL, DEDD2, DGCR6, DGCR6L, DHRS13, DHRS4, DHRS4L1, DHRS4L2, DUSP2, EIF3C, EIF3CL, ENDOG,
ENTREP3, EPHA10, FAH, FEM1A, FUOM, FXN, GALNT4, GCAT, H2AC21, H2AC4, H2AC7, H2AC8, H2BC5, H3C13, H3C14, H3C15, H3C2, H4C1, H4C11, H4C12, H4C13, H4C14, H4C15, H4C16, H4C2,
H4C3, H4C4, H4C5, H4C6, H4C8, H4C9, HASPIN, HAUS4, HIRIP3, HSPA1A, HSPBP1, IFNAR2, IMMP1L, INO80B, IQCH, KLK10, KLK7, LAMA2, LANCL2, LHX2, LRRC49, LRRC8E, MARCHF2, MCAT, MDFI,
MDP1, MORN2, MRPL12, MRPS25, MSI1, MTFR2, MTHFSD, NAA60, NCBP2AS2, NR2F2, ORC1, PAFAH2, PEMT, POC1B-GALNT4, POLR3K, PRMT6, PRR5, PRSS1, PRSS2, PRSS3, PRSS3P2, PTRH1, PUSL1, RAB26, RAD51,
RANBP2, RBM19, REEP2, RELB, REX1BD, REXO5, RGMB, RGS16, SAC3D1, SCRN3, SDF2L1, SDHAF2, SDSL, SEMA7A, SLC16A9, SLC25A19, SLC27A5, SLC68A1, SMIM11, SNAI1, SRM, SURF2, SUSD2, TANGO2, TBX18,
TEAD4, TLCD3A, TM7SF2, TMEM134, TMEM201, TMUB1, TNFSF18, TOE1, TOR2A, UBTD1, VMA12, ZBTB45, ZC3H12A, ZNF593

Study: PMC7531330
